# PBMC-L2-CD4+ Central Memory T

Organism: Homo sapiens
Source: Enrichr library Azimuth 2023
Set type: marker genes of a cell type
Resource: https://azimuth.hubmapconsortium.org/

Genes (9):
- AQP3 (aquaporin 3 (Gill blood group))
- TRAC (T cell receptor alpha constant)
- TMSB10 (thymosin beta 10)
- CD4 (CD4 molecule)
- ITGB1 (integrin subunit beta 1)
- IL32 (interleukin 32)
- LDHB (lactate dehydrogenase B)
- LTB (lymphotoxin beta)
- MAL (mal, T cell differentiation protein (MAL blood group))
